Organism: Homo sapiens
Source: MSigDB 2026.2.Hs, GO cellular component

Members (5):
HLA-A, HLA-E, B2M, HLA-B, HLA-C

Gene set: GOCC_MHC_CLASS_I_PROTEIN_COMPLEX
MHC class I protein complex
Exact source: GO:0042612
